increased cell population proliferation in midbrain
Xenopus tropicalis, Xenbase phenotype annotations

An increased occurrence of cell population proliferation in midbrain.

Identifier: XPO:0135070

Genes whose perturbation gives this phenotype (2):
- rb1 (retinoblastoma 1): CRISPR PMID:27739525
- rbl1 (retinoblastoma-like 1): CRISPR PMID:27739525
